Gene list: chromosome organization (GO:0051276)
Species: Caenorhabditis elegans
Database: WormEnrichr library GO Biological Process AutoRIF
Set type: genes linked to the term through PubMed papers that mention both

Genes (70):
air-2 brc-1 brd-1 C53H9.2 cdk-1 cec-4 ceh-18 cgh-1 cls-2 coh-3 cosa-1 cul-2 daf-12 dpy-21 dpy-27 dpy-28 F15E6.3 hcp-3 him-3 him-6 hpl-1 hrde-1 hsf-1 htp-1 htp-3
jmjd-1.2 klp-15 klp-16 klp-18 lab-1 lig-4 lin-35 lrr-1 mel-28 mes-4 metl-5 morc-1 mpk-1 mys-1 nekl-1 nos-1 nos-2 nurf-1 pot-2 rad-51 rbr-2 rec-8 rml-5 set-1 set-17
set-4 smo-1 spd-1 spr-1 spr-5 sun-1 syp-2 syp-3 tiar-1 ubxn-3 ufd-1 vep-1 W09C3.4 wapl-1 wsp-1 xnd-1 xpf-1 Y47G6A.18 Y47G6A.19 zyg-12
